GO term: signal recognition particle receptor complex
Species: Danio rerio
Database: Gene Ontology annotations
Description: A transmembrane heterodimeric protein located in the membrane of the rough endoplasmic reticulum. Both subunits contain GTPase domains with which signal recognition particle interacts. In the presence of GTP and SRP receptor, SRP is released from the ribosome-nascent chain complex.
Identifier: GO:0005785
Synonyms: SR complex
Parent terms: is a membrane protein complex; is a endoplasmic reticulum protein-containing complex; part of rough endoplasmic reticulum membrane
Aspect: cellular component
Evidence codes: IEA electronic annotation

Genes annotated directly (1):
- srpra (SRP receptor subunit alpha): part of, IEA
